# PMC8390679-41467 2021 25186 MOESM5 ESM.xlsx-PBX3-Unnamed 5 PBX3

Organism: Homo sapiens
Source: Enrichr library Rummagene transcription factors
Set type: gene sets mined from supplementary tables of open-access papers
Resource: https://rummagene.com/

Genes (132):
- ABHD11 (abhydrolase domain containing 11)
- ANXA6 (annexin A6)
- ARF1 (ARF GTPase 1)
- ARHGAP23 (Rho GTPase activating protein 23)
- ARHGDIA (Rho GDP dissociation inhibitor alpha)
- ARHGEF17 (Rho guanine nucleotide exchange factor 17)
- ARPC1B (actin related protein 2/3 complex subunit 1B)
- ATF4 (activating transcription factor 4)
- BAK1 (BCL2 antagonist/killer 1)
- BCL7C (BAF chromatin remodeling complex subunit BCL7C)
- BIN3 (bridging integrator 3)
- BTD (biotinidase)
- CAD (carbamoyl-phosphate synthetase 2, aspartate transcarbamylase, and dihydroorotase)
- CD40 (CD40 molecule)
- CEP57 (centrosomal protein 57)
- CHCHD10 (coiled-coil-helix-coiled-coil-helix domain containing 10)
- COL4A6 (collagen type IV alpha 6 chain)
- COL6A3 (collagen type VI alpha 3 chain)
- COX5B (cytochrome c oxidase subunit 5B)
- CRTC2 (CREB regulated transcription coactivator 2)
- CRYZL1 (crystallin zeta like 1)
- CUEDC1 (CUE domain containing 1)
- CYB561 (cytochrome b561)
- DOCK4 (dedicator of cytokinesis 4)
- DYNLT3 (dynein light chain Tctex-type 3)
- EBPL (EBP like)
- EEA1 (early endosome antigen 1)
- EGR1 (early growth response 1)
- ELAVL1 (ELAV like RNA binding protein 1)
- ERRFI1 (ERBB receptor feedback inhibitor 1)
- FAM91A1 (family with sequence similarity 91 member A1)
- FERMT2 (FERM domain containing kindlin 2)
- FLI1 (Fli-1 proto-oncogene, ETS transcription factor)
- FUOM (fucose mutarotase)
- GALK1 (galactokinase 1)
- GMPS (guanosine monophosphate synthase)
- GPBAR1 (G protein-coupled bile acid receptor 1)
- GPR180 (G protein-coupled receptor 180)
- HAT1 (histone acetyltransferase 1)
- HOMER1 (homer scaffold protein 1)
- HP1BP3 (heterochromatin protein 1 binding protein 3)
- HSPA13 (heat shock protein family A (Hsp70) member 13)
- KAT7 (lysine acetyltransferase 7)
- KCNN1 (potassium calcium-activated channel subfamily N member 1)
- KDELR1 (KDEL endoplasmic reticulum protein retention receptor 1)
- KIAA0930 (KIAA0930)
- KIF16B (kinesin family member 16B)
- KLC1 (kinesin light chain 1)
- LMAN1 (lectin, mannose binding 1)
- LRRC56 (leucine rich repeat containing 56)
- MAP2K3 (mitogen-activated protein kinase kinase 3)
- MAPK8IP1 (mitogen-activated protein kinase 8 interacting protein 1)
- MAPRE1 (microtubule associated protein RP/EB family member 1)
- MARCKS (myristoylated alanine rich protein kinase C substrate)
- MED31 (mediator complex subunit 31)
- MFN2 (mitofusin 2)
- MGAT4A (alpha-1,3-mannosyl-glycoprotein 4-beta-N-acetylglucosaminyltransferase A)
- MGST1 (microsomal glutathione S-transferase 1)
- MSL3 (MSL complex subunit 3)
- MTFMT (mitochondrial methionyl-tRNA formyltransferase)
- MTIF3 (mitochondrial translational initiation factor 3)
- MXD3 (MAX dimerization protein 3)
- NAV1 (neuron navigator 1)
- NCAPG2 (non-SMC condensin II complex subunit G2)
- NDEL1 (nudE neurodevelopment protein 1 like 1)
- NDRG2 (NDRG family member 2)
- NDUFC1 (NADH:ubiquinone oxidoreductase subunit C1)
- NEFH (neurofilament heavy chain)
- NEIL3 (nei like DNA glycosylase 3)
- NFKB1 (nuclear factor kappa B subunit 1)
- NR1H2 (nuclear receptor subfamily 1 group H member 2)
- NT5C3A (5'-nucleotidase, cytosolic IIIA)
- NTPCR (nucleoside-triphosphatase, cancer-related)
- NXN (nucleoredoxin)
- OSBPL9 (oxysterol binding protein like 9)
- PCGF1 (polycomb group ring finger 1)
- PELO (pelota mRNA surveillance and ribosome rescue factor)
- PIK3CA (phosphatidylinositol-4,5-bisphosphate 3-kinase catalytic subunit alpha)
- PJA2 (praja ring finger ubiquitin ligase 2)
- PLCE1 (phospholipase C epsilon 1)
- PLXNB2 (plexin B2)
- POLR2I (RNA polymerase II subunit I)
- PPFIA1 (PPFI scaffold protein A1)
- PSMB10 (proteasome 20S subunit beta 10)
- QDPR (quinoid dihydropteridine reductase)
- RAB5C (RAB5C, member RAS oncogene family)
- RABAC1 (Rab acceptor 1)
- RAF1 (Raf-1 proto-oncogene, serine/threonine kinase)
- RAP1A (RAP1A, member of RAS oncogene family)
- RBM19 (RNA binding motif protein 19)
- RBM4B (RNA binding motif protein 4B)
- RPS21 (ribosomal protein S21)
- SALL1 (spalt like transcription factor 1)
- SAYSD1 (SAYSVFN motif domain containing 1)
- SKIC8 (SKI8 subunit of superkiller complex)
- SLC17A5 (solute carrier family 17 member 5)
- SLC26A6 (solute carrier family 26 member 6)
- SLC2A6 (solute carrier family 2 member 6)
- SMU1 (SMU1 DNA replication regulator and spliceosomal factor)
- SNRNP48 (small nuclear ribonucleoprotein U11/U12 subunit 48)
- SPINK2 (serine peptidase inhibitor Kazal type 2)
- SPTLC2 (serine palmitoyltransferase long chain base subunit 2)
- SSH1 (slingshot protein phosphatase 1)
- STOM (stomatin)
- STX12 (syntaxin 12)
- STX2 (syntaxin 2)
- SYDE1 (synapse defective Rho GTPase activating protein 1)
- TARBP2 (TARBP2 subunit of RISC loading complex)
- TDRD7 (tudor domain containing 7)
- TELO2 (telomere maintenance 2)
- TEX264 (testis expressed 264, ER-phagy receptor)
- TLE4 (TLE family member 4, transcriptional corepressor)
- TMED1 (transmembrane p24 trafficking protein 1)
- TMEM68 (transmembrane protein 68)
- TNFRSF1A (TNF receptor superfamily member 1A)
- TRAPPC2L (trafficking protein particle complex subunit 2L)
- TRIQK (triple QxxK/R motif containing)
- TTBK2 (tau tubulin kinase 2)
- TTC39C (tetratricopeptide repeat domain 39C)
- TXN2 (thioredoxin 2)
- UQCC5 (ubiquinol-cytochrome c reductase complex assembly factor 5)
- UQCRC2 (ubiquinol-cytochrome c reductase core protein 2)
- UST (uronyl 2-sulfotransferase)
- UTP11 (UTP11 small subunit processome component)
- VEGFB (vascular endothelial growth factor B)
- VIM (vimentin)
- WDR18 (WD repeat domain 18)
- XPNPEP1 (X-prolyl aminopeptidase 1)
- XXYLT1 (xyloside xylosyltransferase 1)
- ZBTB11 (zinc finger and BTB domain containing 11)
- ZCCHC24 (zinc finger CCHC-type containing 24)
- ZFPM1 (zinc finger protein, FOG family member 1)

Study: PMC8390679
